Relations of Homo sapiens UBE2L1 in curated interaction databases, through Pathway Commons

UBE2L1 interacts with ANAPC11 (BioGRID) [PMID 10922056]; CHFR (BioGRID) [PMID 11807090]; UBA1 (BioGRID) [PMID 11807090].